Disease: Koolen de Vries syndrome
Species: Mus musculus
Database: Rat Genome Database disease ontology annotations
Description: A syndrome that is characterized by developmental delay, intellectual disability, muscle weakness (hypotonia), epilepsy, distinctive facial features and congenital malformations of the heart, urogenital tract and the central nervous system, and has material basis in either a chromosome 17 (17q21.31) microdeletion or a mutation in the KANSL1-gene.
Identifier: DOID:0050880
Synonyms: 17q21.31 deletion syndrome; 17q21.31 microdeletion syndrome; chromosome 17q21.31 deletion syndrome; Chromosome 17q21.31 Microdeletion Syndrome; KANSL1-related condition; KANSL1-related intellectual disability syndrome
Parent terms: is a autosomal dominant intellectual developmental disorder; is a chromosomal deletion syndrome; is a Multiple Abnormalities
Evidence codes: IAGP association of genotype and phenotype; ISO sequence orthology

Genes annotated directly (1):
- Kansl1 (KAT8 regulatory NSL complex subunit 1): IAGP from MouseDO; ISO from CTD; ISO from OMIM; 1 more
